athp-1 (PHD-type domain-containing protein) (part 4 of 6)
Caenorhabditis elegans, TF2DNA, genes with a predicted binding site upstream

Predicted targets, continued:
M01G12.6, M01G12.9, M01G4.1, M01G5.1, M01H9.2, M01H9.4, M02B1.3, M02B1.4, M02B7.2, M02B7.7, M02D8.2, M02D8.5, M02D8.7, M02E1.1, M02F4.1, M02F4.3, M02G9.4, M02H5.8, M03A1.3, M03A1.8, M03A8.3, M03B6.1, M03B6.4, M03B6.5, M03C11.3,
M03C11.6, M03D4.4, M03E7.1, M03E7.2, M03E7.3, M03F4.4, M03F4.6, M03F8.5, M03F8.6, M04B2.4, M04B2.7, M04C3.1, M04C3.2, M04C3.5, M04C7.3, M04C9.1, M04C9.2, M04C9.3, M04C9.4, M04D5.1, M04D5.3, M04D5.4, M04D8.4, M04D8.5, M04D8.7,
M04D8.8, M04F3.2, M04F3.4, M04F3.5, M04G7.1, M04G7.2, M05B5.1, M05B5.7, M05D6.1, M05D6.2, M05D6.3, M05D6.5, M106.2, M106.3, M106.7, M106.8, M110.10, M110.3, M110.8, M110.9, M116.1, M116.2, M117.1, M117.3, M117.4,
M142.5, M142.8, M151.2, M151.7, M151.9, M153.5, M162.15, M162.5, M162.7, M163.10, M163.11, M163.5, M163.6, M163.7, M163.8, M163.9, M176.10, M176.11, M176.4, M18.3, M18.6, M195.2, M199.134, M199.2, M199.7,
M199.8, M199.9, M28.10, M28.2, M28.4, M28.8, M28.9, M57.1, M57.2, M57.3, M6.11, M60.4, M60.6, M7.12, M7.8, M70.2, M70.3, M70.5, M79.2, M88.3, M88.4, maa-1, mab-10, mab-20, mab-23,
mab-3, mab-5, mab-7, mac-1, maco-1, madd-2, madd-3, madd-4, madf-1, madf-10, madf-11, madf-2, madf-3, madf-4, madf-5, madf-6, maea-1, maf-1, mafr-1, mag-1, mage-1, magi-1, magu-1, magu-2, mak-1,
mak-2, mals-1, malt-1, mam-1, mam-2, mam-3, mam-5, mam-6, mam-7, mam-8, manf-1, mans-1, mans-2, mans-3, mans-4, maoc-1, map-1, map-2, maph-1.2, maph-1.3, maph-9, mapk-15, marb-1, marc-1, marc-2,
marc-3, marc-4, marc-5, marc-6, marg-1, mars-1, mask-1, mat-1, mat-3, math-1, math-10, math-13, math-14, math-15, math-16, math-17, math-18, math-19, math-2, math-20, math-21, math-22, math-23, math-24, math-25,
math-26, math-27, math-29, math-3, math-30, math-31, math-32, math-33, math-35, math-37, math-38, math-39, math-40, math-41, math-42, math-43, math-44, math-45, math-46, math-47, math-48, math-49, math-5, math-50, math-6,
math-8, math-9, mau-2, mau-8, max-1, max-2, mbd-2, mbf-1, mbk-1, mbk-2, mbl-1, mboa-1, mboa-2, mboa-3, mboa-4, mboa-5, mboa-7, mbr-1, mbtr-1, mca-1, mca-2, mca-3, mcat-1, mcd-1, mce-1,
mcm-10, mcm-2, mcm-3, mcm-3AP, mcm-4, mcm-5, mcm-6, mcm-7, mcp-1, mcrs-1, mct-3, mct-4, mct-5, mct-6, mctp-1, mcu-1, mdf-1, mdf-2, mdh-2, mdss-1, mdt-1.2, mdt-10, mdt-11, mdt-15, mdt-17,
mdt-18, mdt-19, mdt-21, mdt-22, mdt-26, mdt-27, mdt-28, mdt-29, mdt-30, mdt-31, mdt-4, mdt-6, mdt-9, mec-14, mec-15, mec-17, mec-18, mec-19, mec-3, mec-4, mec-5, mec-6, mec-8, mec-9, mecr-1,
mecr-2, med-1, med-2, mef-2, meg-1, meg-3, mei-1, mei-2, mek-1, mek-2, mel-11, mel-26, mel-28, mel-32, mel-46, melo-1, melo-2, melo-3, memb-2, memi-1, memi-2, memi-3, memo-1, mes-2, mes-3,
mes-4, mes-6, mesp-1, met-1, met-2, metl-1, metl-13, metl-17, metl-18, metl-2, metl-5, metl-6, metl-9, metr-1, mett-10, mev-1, mex-1, mex-3, mex-5, mex-6, mfap-1, mfb-1, mff-1, mff-2, mfsd-10,
mfsd-11, mfsd-12, mfsd-13.1, mfsd-13.2, mfsd-6, mfsd-8.1, mfsd-8.2, mfsd-8.3, mfsd-8.4, mfsd-8.5, mgl-1, mgl-2, mgl-3, mgrn-1, mib-1, mics-1, micu-1, micu-3, mif-1, mif-2, mif-3, mif-4, mig-10, mig-13, mig-15,
mig-18, mig-2, mig-21, mig-23, mig-32, mig-5, miga-1, mihp-2, mina-1, mip-1, mip-2, mir-8199, miro-1, miro-2, mis-12, mix-1, miz-1, mjl-1, mks-1, mks-2, mks-3, mks-5, mks-6, mksr-1, mlc-2,
mlc-4, mlc-6, mlcd-1, mlck-1, mlh-1, mlp-1, mls-1, mls-2, mlst-8, mlt-10, mlt-11, mlt-2, mlt-4, mlt-8, mltn-1, mltn-10, mltn-12, mltn-13, mltn-2, mltn-3, mltn-6, mltn-7, mltn-8, mltn-9, mma-1,
mmaa-1, mmab-1, mmad-1, mmcm-1, mml-1, mms-19, mnk-1, mnp-1, mnr-1, moa-2, moag-4, mob-1, mob-2, mob-3, mob-4, moc-1, moc-2, moc-3, moc-5, moc-6, mocs-1, mod-1, mod-5, moe-3, mog-1,
mog-2, mog-3, mog-4, mog-5, mog-7, mogs-1, molo-1, mom-2, mom-4, mom-5, moma-1, mon-2, mop-25.2, mop-25.3, morc-1, mpc-1, mpc-2, mpdu-1, mpk-1, mpk-2, mppa-1, mppb-1, mppe-1, mps-2, mps-3,
mps-4, mpst-1, mpst-3, mpst-4, mpst-5, mpst-6, mpz-3, mpz-4, mpz-5, mpz-6, mrck-1, mre-11, mrg-1, mrp-1, mrp-2, mrp-3, mrp-4, mrp-5, mrp-6, mrp-8, mrpl-1, mrpl-10, mrpl-11, mrpl-12, mrpl-13,
mrpl-15, mrpl-16, mrpl-17, mrpl-18, mrpl-19, mrpl-2, mrpl-20, mrpl-21, mrpl-22, mrpl-23, mrpl-28, mrpl-30, mrpl-32, mrpl-34, mrpl-35, mrpl-36, mrpl-37, mrpl-38, mrpl-39, mrpl-4, mrpl-40, mrpl-41, mrpl-44, mrpl-46, mrpl-47,
mrpl-48, mrpl-49, mrpl-50, mrpl-51, mrpl-53, mrpl-54, mrpl-55, mrpl-58, mrpl-9, mrps-10, mrps-11, mrps-12, mrps-14, mrps-15, mrps-16, mrps-17, mrps-18.C, mrps-18A, mrps-18B, mrps-18C, mrps-2, mrps-21, mrps-22, mrps-23, mrps-24,
mrps-25, mrps-26, mrps-27, mrps-28, mrps-30, mrps-31, mrps-33, mrps-34, mrps-35, mrps-5, mrps-6, mrps-7, mrps-9, mrrf-1, mrt-1, mrt-2, msa-1, msd-1, msd-2, msd-3, msh-2, msh-4, msh-5, msh-6, msi-1,
msp-10, msp-113, msp-152, msp-19, msp-3, msp-32, msp-33, msp-38, msp-40, msp-45, msp-49, msp-50, msp-51, msp-53, msp-55, msp-56, msp-57, msp-59, msp-65, msp-74, msp-76, msp-77, msp-78, msp-79, msp-81,
mspn-1, msra-1, msrp-1, msrp-2, msrp-3, msrp-4, msrp-5, msrp-6, msrp-7, mstr-2, mtch-1, mtcl-1, mtcu-1, mtcu-2, mtd-1, mth-1, mthf-1, mtig-1, mtk-1, mtl-1, mtl-2, mtm-1, mtm-10, mtm-3, mtm-5,
mtm-6, mtm-9, mtp-18, mtr-4, mtre-1, mtrf-1L, mtss-1, mtx-1, mtx-2, mua-3, mua-6, mup-2, mup-4, mus-101, mus-81, mut-14, mut-15, mut-16, mut-7, mutd-1, mvb-12, mvk-1, mxl-1, mxl-2, mxl-3,
mxt-1, myo-5, myrf-1, myrf-2, mys-1, mys-2, mys-4, mzt-1, nab-1, nabp-1, nac-2, nac-3, nadk-1, nadk-2, nap-1, nape-2, nars-1, nars-2, nas-1, nas-10, nas-12, nas-13, nas-14, nas-15, nas-16,
nas-18, nas-19, nas-2, nas-20, nas-21, nas-22, nas-23, nas-24, nas-25, nas-27, nas-29, nas-3, nas-30, nas-32, nas-36, nas-38, nas-4, nas-5, nas-6, nas-8, nasp-1, nasp-2, natb-1, natc-1, natc-2,
natc-3, nath-10, nbet-1, nbs-1, nca-2, ncam-1, ncap-1, ncbp-1, ncbp-2, nccd-1, nceh-1, nck-1, ncr-1, ncr-2, ncs-1, ncs-4, ncs-5, ncs-6, ncs-7, ncx-1, ncx-10, ncx-2, ncx-3, ncx-4, ncx-6,
ncx-7, ncx-8, ncx-9, ndab-1, ndab-2, ndc-80, ndg-4, ndrr-1, ndrr-2, ndua-12, ndua-13, ndua-2, ndua-5, ndua-7, ndua-8, ndub-10, ndub-11, ndub-2, ndub-3, ndub-5, ndub-6, ndub-7, ndub-8, nduc-2, nduf-11,
nduf-2.2, nduf-5, nduf-6, nduf-7, nduf-9, ndus-8, nduv-2, nduv-3, ndx-1, ndx-2, ndx-3, ndx-4, ndx-6, ndx-7, ndx-8, ndx-9, ned-8, nefr-1, neg-1, nekl-1, nekl-2, nemp-1, nemt-1, nep-1, nep-10,
nep-11, nep-13, nep-15, nep-16, nep-17, nep-18, nep-19, nep-2, nep-21, nep-22, nep-23, nep-24, nep-25, nep-26, nep-3, nep-4, nep-5, nep-6, nep-7, nep-8, nep-9, nepr-1, neto-1, nex-1, nex-2,
nex-3, nex-4, nfi-1, nfki-1, nfs-1, nft-1, nfx-1, nfya-1, nfya-2, nfyb-1, nfyc-1, ngat-1, ngn-1, ngp-1, nhj-1, nhl-1, nhl-2, nhr-10, nhr-100, nhr-101, nhr-102, nhr-103, nhr-104, nhr-106, nhr-107,
nhr-108, nhr-109, nhr-111, nhr-113, nhr-115, nhr-116, nhr-118, nhr-119, nhr-12, nhr-120, nhr-121, nhr-122, nhr-123, nhr-124, nhr-125, nhr-126, nhr-128, nhr-129, nhr-13, nhr-130, nhr-132, nhr-133, nhr-134, nhr-135, nhr-137,
nhr-138, nhr-139, nhr-140, nhr-142, nhr-143, nhr-144, nhr-145, nhr-146, nhr-147, nhr-148, nhr-149, nhr-15, nhr-150, nhr-152, nhr-155, nhr-156, nhr-157, nhr-158, nhr-159, nhr-16, nhr-161, nhr-162, nhr-163, nhr-164, nhr-165,
nhr-166, nhr-167, nhr-168, nhr-169, nhr-17, nhr-170, nhr-172, nhr-173, nhr-174, nhr-175, nhr-176, nhr-177, nhr-18, nhr-180, nhr-181, nhr-182, nhr-183, nhr-184, nhr-186, nhr-187, nhr-188, nhr-189, nhr-192, nhr-194, nhr-195,
nhr-196, nhr-197, nhr-199, nhr-2, nhr-20, nhr-201, nhr-202, nhr-203, nhr-204, nhr-205, nhr-206, nhr-207, nhr-208, nhr-21, nhr-211, nhr-213, nhr-214, nhr-215, nhr-216, nhr-219, nhr-220, nhr-221, nhr-222, nhr-225, nhr-226,
nhr-227, nhr-228, nhr-229, nhr-23, nhr-230, nhr-231, nhr-232, nhr-233, nhr-234, nhr-235, nhr-237, nhr-238, nhr-242, nhr-243, nhr-245, nhr-246, nhr-247, nhr-248, nhr-249, nhr-25, nhr-250, nhr-251, nhr-253, nhr-254, nhr-255,
nhr-257, nhr-258, nhr-26, nhr-260, nhr-263, nhr-264, nhr-265, nhr-266, nhr-267, nhr-268, nhr-269, nhr-27, nhr-270, nhr-271, nhr-272, nhr-273, nhr-275, nhr-277, nhr-278, nhr-28, nhr-282, nhr-285, nhr-286, nhr-288, nhr-290,
nhr-291, nhr-3, nhr-30, nhr-31, nhr-32, nhr-34, nhr-37, nhr-38, nhr-39, nhr-4, nhr-40, nhr-43, nhr-44, nhr-45, nhr-47, nhr-49, nhr-5, nhr-50, nhr-52, nhr-53, nhr-54, nhr-55, nhr-56, nhr-57, nhr-58,
nhr-59, nhr-6, nhr-60, nhr-61, nhr-62, nhr-63, nhr-64, nhr-65, nhr-66, nhr-67, nhr-68, nhr-69, nhr-7, nhr-70, nhr-72, nhr-73, nhr-76, nhr-77, nhr-78, nhr-79, nhr-8, nhr-81, nhr-82, nhr-83, nhr-84,
nhr-85, nhr-86, nhr-87, nhr-89, nhr-9, nhr-90, nhr-91, nhr-92, nhr-95, nhr-96, nhr-98, nhr-99, nhx-1, nhx-2, nhx-3, nhx-5, nhx-6, nhx-8, nhx-9, nid-1, nifk-1, nimk-1, nipa-1, nipi-3, nipi-4,
nish-1, nkat-1, nkat-3, nkb-1, nkb-2, nkcc-1, nlf-1, nlg-1, nlp-10, nlp-101, nlp-119, nlp-12, nlp-13, nlp-17, nlp-18, nlp-19, nlp-20, nlp-21, nlp-22, nlp-23, nlp-24, nlp-25, nlp-26, nlp-29, nlp-3,
nlp-30, nlp-32, nlp-33, nlp-34, nlp-35, nlp-36, nlp-39, nlp-40, nlp-41, nlp-43, nlp-45, nlp-46, nlp-47, nlp-48, nlp-49, nlp-5, nlp-50, nlp-51, nlp-53, nlp-55, nlp-56, nlp-57, nlp-58, nlp-59, nlp-6,
nlp-60, nlp-61, nlp-62, nlp-63, nlp-66, nlp-68, nlp-69, nlp-71, nlp-76, nlp-78, nlp-79, nlp-8, nlp-82, nlp-88, nlp-89, nlp-9, nlp-90, nlp-91, nlp-99, nlr-1, nlt-1, nmad-1, nmat-1, nmat-2, nmgp-1,
nmr-1, nmt-1, nmtn-1, nmur-2, nmur-3, nmy-1, nmy-2, nmy-3, noa-1, noah-1, noah-2, nob-1, nobh-1, noca-1, noca-2, nol-10, nol-14, nol-16, nol-56, nol-58, nol-6, nol-9, nonu-1, nop-1, nos-1,
nova-1, npax-1, npax-2, npax-3, npax-4, nphp-1, nphp-2, nphp-4, npl-4.1, npl-4.2, npp-1, npp-11, npp-12, npp-13, npp-14, npp-15, npp-16, npp-18, npp-19, npp-2, npp-20, npp-21, npp-22, npp-23, npp-24,
npp-25, npp-27, npp-3, npp-4, npp-5, npp-6, npp-7, npp-8, npp-9, npr-1, npr-10, npr-11, npr-12, npr-13, npr-14, npr-16, npr-17, npr-18, npr-19, npr-2, npr-20, npr-21, npr-22, npr-25, npr-27,
npr-29, npr-3, npr-30, npr-31, npr-32, npr-34, npr-35, npr-36, npr-37, npr-38, npr-4, npr-40, npr-41, npr-42, npr-44, npr-45, npr-5, npr-7, npr-8, npr-9, nprl-2, nprl-3, nra-1, nra-2, nra-4,
nrd-1, nrde-2, nrde-3, nrf-6, nrfl-1, nrps-1, nrsn-1, nrx-1, nse-1, nse-4, nsf-1, nspa-1, nspa-10, nspa-2, nspa-3, nspa-4, nspa-5, nspa-6, nspa-7, nspa-8, nspa-9, nspb-1, nspb-10, nspb-11, nspb-12,
nspb-2, nspb-4, nspb-5, nspb-6, nspb-7, nspb-8, nspb-9, nspd-1, nspd-10, nspd-2, nspd-3, nspd-4, nspd-5, nspd-6, nspd-7, nspd-8, nspd-9, nspe-1, nspe-2, nspe-3, nspe-5, nspf-2, nspf-3, nspg-1, nspg-10,
nspg-11, nspg-13, nspg-3, nspg-4, nspg-5, nspg-6, nspg-7.1, nspg-7.2, nspg-8, nspg-9, nsph-1.1, nsph-1.2, nsph-2, nsph-3.1, nsph-3.2, nsph-4.1, nsph-4.2, nsph-4.3, nssp-1, nssp-11, nssp-12, nssp-15, nssp-16, nssp-17, nssp-2,
nssp-20, nssp-22, nssp-23, nssp-25, nssp-28, nssp-29, nssp-3, nssp-30, nssp-34, nssp-35, nssp-36, nssp-39, nssp-4, nssp-40, nssp-41, nssp-42, nssp-43, nssp-44, nssp-45, nssp-46, nssp-47, nssp-48, nssp-49, nssp-5, nssp-50,
nssp-54, nssp-55, nssp-56, nssp-57, nssp-58, nssp-59, nssp-6, nssp-60, nssp-61, nssp-62, nssp-64, nssp-65, nssp-66, nssp-67, nssp-68, nssp-70, nssp-71, nssp-73, nssp-74, nssp-75, nssp-76, nssp-77, nssp-78, nssp-79, nssp-8,
nssp-80, nssp-81, nssp-82, nssp-83, nssp-85, nssp-86, nssp-87, nssp-88, nssp-90, nssp-91, nst-1, nstp-1, nstp-10, nstp-2, nstp-4, nstp-5, nstp-6, nstp-7, nstp-8, nstp-9, nsun-1, nsun-2, nsun-4, nsun-5, nsy-4,
nsy-7, ntc-1, nte-1, nte-2, ntfc-1, nth-1, ntl-11, ntl-2.1, ntl-2.2, ntl-3, ntl-4, ntl-9, ntp-1, ntr-2, nuaf-1, nuaf-3, nuaf-5, nuaf-7, nubp-1, nucb-1, nucl-1, nud-1, num-1, nuo-1, nuo-2,
nuo-3, nuo-4, nuo-5, nuo-6, nxf-1, nxf-2, nxnr-1, nxt-1, nyn-1, nyn-2, oac-1, oac-10, oac-11, oac-12, oac-13, oac-14, oac-15, oac-16, oac-17, oac-20, oac-22, oac-23, oac-24, oac-26, oac-29,
oac-3, oac-30, oac-32, oac-34, oac-36, oac-38, oac-4, oac-40, oac-41, oac-42, oac-43, oac-44, oac-45, oac-46, oac-48, oac-49, oac-5, oac-50, oac-51, oac-53, oac-54, oac-56, oac-58, oac-59, oac-6,
oac-60, oac-7, oac-8, oac-9, oatr-1, oaz-1, obr-1, obr-2, obr-3, obr-4, ocr-1, ocr-2, ocr-3, oct-1, oct-2, octr-1, odc-1, odd-2, odr-1, odr-10, odr-2, odr-4, odr-7, odr-8, oef-1,
ogdh-1, ogdh-2, ogr-2, ogt-1, oig-1, oig-2, oig-3, oig-4, oig-8, ola-1, old-1, old-2, olrn-1, oma-1, oma-2, ooc-3, ooc-5, oops-1, ops-1, orai-1, orc-1, orc-2, orc-4, orc-5, osg-1,
osm-1, osm-10, osm-12, osm-3, osm-5, osm-6, osm-7, osm-8, osm-9, osp-1, ost-1, osta-1, osta-2, osta-3, ostb-1, ostd-1, ostf-4, otpl-1, otpl-2, otpl-3, otpl-4, otpl-5, otpl-6, otpl-7, otpl-8,
otub-1, otub-2, otub-3, otub-4, oxa-1, oxi-1, oxy-4, paa-1, pab-1, pab-2, pabp-2, pac-1, pacl-1, pacs-1, pad-1, pad-2, paf-1, paf-2, pafo-1, pag-3, pak-1, pak-2, pal-1, pals-1, pals-10,
pals-11, pals-13, pals-14, pals-15, pals-16, pals-19, pals-2, pals-20, pals-22, pals-23, pals-24, pals-25, pals-28, pals-29, pals-3, pals-30, pals-32, pals-33, pals-34, pals-36, pals-37, pals-39, pals-4, pals-40, pals-5,
pals-6, pals-7, pals-8, pals-9, paml-2, pamn-1, pan-1, panl-2, pap-1, pap-2, pap-3, papl-1, paqr-1, paqr-3, par-1, par-2, par-3, par-5, par-6, parg-1, parg-2, parn-1, parn-2, parp-1, parp-2,
pars-1, pars-2, pas-1, pas-2, pas-3, pas-4, pas-5, pas-6, pas-7, pash-1, pat-2, pat-3, pat-6, pax-2, pax-3, paxt-1, pbo-1, pbo-4, pbo-5, pbs-3, pbs-4, pbs-5, pbs-6, pbs-7, pcaf-1,
pccb-1, pcdr-1, pcf-11, pch-2, pck-1, pck-2, pck-3, pcm-1, pcmd-1, pcn-1, pcp-1, pcp-2, pcp-3, pcp-4, pcp-5, pcrg-1, pcs-1, pct-1, pcyt-1, pcyt-2.1, pcyt-2.2, PDB1.1, pdcd-2, pde-1, pde-2,
pde-3, pde-5, pdf-2, pdfr-1, pdha-1, pdhb-1, pdhk-2, pdi-1, pdi-3, pdi-6, pdl-1, pdp-1, pdpr-1, pdr-1, pdtf-1, pdxk-1, pdzd-8, pef-1, pei-1, pei-2, pek-1, peli-1, pelo-1, pen-2, penr-1,
pepm-1, pept-2, pept-3, perm-1, perm-3, perm-5, pes-1, pes-10, pes-2.1, pes-2.2, pes-23, pes-4, pes-5, pes-8, pes-9, pezo-1, pfas-1, pfd-1, pfd-2, pfd-3, pfd-4, pfd-5, pfd-6, pfk-1.1, pfk-1.2,
pfkb-1.2, pfn-1, pfn-2, pfn-3, pfs-2, pfut-1, pgal-1, pgap-1, pgap-2, pgap-3, pges-2, pgk-1, pgl-1, pgl-2, pgl-3, pgm-1, pgm-2, pgp-1, pgp-10, pgp-11, pgp-13, pgp-14, pgp-2, pgp-3, pgp-4,
pgp-5, pgp-6, pgp-8, pgph-1, pgph-3, pgs-1, pha-1, pha-4, phac-1, phaf-1, phat-1, phat-2, phat-3, phat-5, phat-6, phat-7, phat-8, phb-1, phb-2, phdh-1, phf-10, phf-14, phf-15, phf-31, phf-32,
phf-33, phf-5, phg-1, phip-1, phka-1, phkb-1, phkg-1, phlp-2, pho-1, pho-10, pho-12, pho-13, pho-14, pho-4, pho-5, pho-6, pho-7, pho-9, phy-2, phy-3, phy-4, phyh-1, picc-1, picd-1, pid-1,
pid-2, pid-3, pid-5, pie-1, pif-1, pifk-1A, pig-1, piga-1, pigb-1, pigc-1, pigk-1, pigl-1, pigm-1, pign-1, pigo-1, pigq-1, pigs-1, pigt-1, pigx-1, piit-1, pik-1, piki-1, pink-1, pinn-1, pinn-4,
pipp-4P, pir-1, pis-1, pitr-1, pitr-2, pitr-3, pitr-4, pitr-5, pix-1, pkal-1, pkc-1, pkc-2, pkd-2, pkg-2, pkhm-2, pks-1, plag-15, plc-1, plc-2, plc-3, plc-4, pld-1, plg-1, plk-1, plk-2,
plp-1, plp-2, plpp-1.1, plpp-1.2, plpp-1.3, plpr-1, plrg-1, plst-1, plx-1, plx-2, pmk-1, pmk-2, pmk-3, pmlr-1, pmp-1, pmp-2, pmp-3, pmp-5, pmr-1, pms-2, pmt-2, pnc-1, pnc-2, png-1, pnk-1,
pnn-1, pno-1, pnp-1, pnpt-1, pod-1, pod-2, pola-1, pold-2, pole-2, pole-3, pole-4, polg-1, polq-1, poml-1, poml-2, poml-3, poml-4, pop-1, popl-1, popl-4, popl-5, popl-7, pos-1, pot-1, pot-2,
pot-3, ppat-1, ppcd-1, ppfr-1, ppfr-2, ppfr-4, ppgn-1, pph-1, pph-4.1, pph-4.2, pph-5, pph-6, ppk-1, ppk-2, ppk-3, ppm-1.A, ppm-1.G, ppm-1.H, ppm-2, pps-1, ppt-1, pptr-2, ppw-1, ppw-2, pqbp-1.1,
pqbp-1.2, pqe-1, pqm-96, pqn-13, pqn-15, pqn-16, pqn-2, pqn-21, pqn-22, pqn-24, pqn-25, pqn-26, pqn-27, pqn-29, pqn-31, pqn-36, pqn-37, pqn-39, pqn-41, pqn-51, pqn-52, pqn-53, pqn-54, pqn-57, pqn-59,
pqn-67, pqn-68, pqn-70, pqn-71, pqn-72, pqn-73, pqn-76, pqn-78, pqn-79, pqn-8, pqn-80, pqn-82, pqn-83, pqn-84, pqn-87, pqn-89, pqn-90, pqn-91, pqn-92, pqn-94, pqn-96, praf-3, prcc-1, prde-1, prdh-1,
prdm-14, prdx-2, prdx-3, prdx-6, prel-1, prel-3, prg-1, prg-2, prhg-1, pri-2, prk-1, prk-2, prkl-1, prmn-1, prmt-1, prmt-4, prmt-5, prmt-6, prmt-7, prmt-9, pro-1, pro-2, pro-3, prom-1, pros-1,
prp-17, prp-18, prp-21, prp-3, prp-31, prp-38, prp-39, prp-4, prp-40, prp-6, prp-8, prp-9, prpf-4, prps-1, prx-1, prx-10, prx-11, prx-12, prx-13, prx-14, prx-19, prx-2, prx-3, prx-6, pry-1,
psa-3, psd-1, psf-1, psf-2, psf-3, psme-3, psme-4, psr-1, pssy-1, pssy-2, pst-1, pst-2, pstk-1, ptb-1, ptc-1, ptc-2, ptc-3, ptd-2, ptl-1, ptp-1, ptp-3, ptp-4A2, ptp-5.1, ptp-5.2, ptp-5.3,
ptp-8, ptpn-22, ptps-1, ptr-10, ptr-12, ptr-14, ptr-16, ptr-17, ptr-18, ptr-19, ptr-2, ptr-20, ptr-22, ptr-23, ptr-24, ptr-25, ptr-3, ptr-4, ptr-6, ptr-8, ptrg-1, ptrn-1, pud-3, pud-4, pudl-1,
pudl-2, puf-11, puf-12, puf-3, puf-5, puf-6, puf-7, puf-8, puf-9, pugs-1, pugs-10, pugs-11, pugs-2, pugs-4, pugs-5, pugs-6, pugs-7, pugs-8, pup-2, pup-3, pus-1, pvf-1, pwp-1, pxd-1, pxf-1,
pxmp-4, pxn-1, pxn-2, pyc-1, pycr-4, pyk-1, pyp-1, pzf-1, pzls-1, qars-1, qdpr-1, qns-1, qua-1, qui-1, R01B10.2, R01B10.3, R01E6.5, R01E6.7, R01H10.4, R01H2.1, R01H2.2, R01H2.4, R01H2.7, R01H2.8, R02C2.1,
R02D3.8, R02D5.10, R02D5.3, R02D5.4, R02D5.6, R02D5.8, R02E12.4, R02E12.5, R02E4.1, R02E4.2, R02E4.3, R02F11.1, R02F11.10, R02F11.2, R02F11.3, R02F11.9, R02F2.4, R02F2.5, R02F2.6, R02F2.7, R02F2.8, R03C1.1, R03D7.15, R03E9.2, R03G5.6,
R03G8.1, R03G8.3, R03G8.4, R03G8.6, R03H10.4, R03H10.5, R03H10.6, R03H10.7, R04A9.1, R04A9.3, R04A9.6, R04A9.7, R04A9.9, R04B3.2, R04B3.3, R04B5.1, R04B5.11, R04B5.5, R04B5.6, R04D3.3, R04E5.7, R04E5.8, R04F11.2, R04F11.3, R04F11.5,
R05A10.2, R05A10.3, R05A10.4, R05A10.5, R05A10.7, R05A10.8, R05C11.2, R05C11.4, R05D11.9, R05D3.12, R05D3.3, R05D3.5, R05D3.6, R05D3.8, R05D7.1, R05D7.2, R05D7.3, R05D7.7, R05D8.11, R05F9.7, R05F9.9, R05G6.1, R05G6.10, R05G6.11, R05G6.12,
R05G6.4, R05G6.5, R05G6.9, R05G9.1, R05G9.3, R05G9.5, R05G9R.1, R05H10.1, R05H10.3, R05H10.7, R05H11.1, R05H5.3, R05H5.7, R06A10.1, R06A10.3, R06A10.5, R06B10.1, R06B10.2, R06B10.7, R06C1.4, R06C1.6, R06C7.2, R06C7.6, R06F6.12, R06F6.8,
R07A4.2, R07A4.3, R07A4.4, R07B1.11, R07B1.13, R07B1.5, R07B1.6, R07B1.7, R07B1.9, R07B7.10, R07B7.2, R07B7.6, R07B7.8, R07B7.9, R07C12.1, R07C12.2, R07C12.3, R07C12.4, R07C3.13, R07C3.3, R07E3.1, R07E3.4, R07E3.6, R07E3.7, R07E4.1,
R07E5.11, R07E5.15, R07E5.17, R07E5.4, R07E5.5, R07E5.6, R07E5.7, R07G3.7, R07G3.8, R07H5.11, R07H5.9, R08A2.1, R08A2.2, R08A2.5, R08A2.7, R08B4.3, R08C7.1, R08C7.11, R08C7.12, R08C7.5, R08C7.8, R08D7.4, R08D7.5, R08D7.7, R08E3.3,
R08E5.4, R08F11.1, R08F11.4, R08F11.7, R08H2.10, R09A1.3, R09A8.1, R09A8.2, R09A8.5, R09D1.12, R09D1.13, R09D1.14, R09E10.1, R09E10.10, R09E10.13, R09E10.2, R09E10.5, R09E10.6, R09E10.8, R09E12.9, R09F10.3, R09F10.8, R09H10.1, R09H10.2, R09H10.3,
R09H10.5, R09H3.2, R102.10, R102.11, R102.3, R102.4, R102.6, R102.8, R105.1, R106.1, R106.5, R107.2, R107.9, R10A10.1, R10D12.1, R10D12.10, R10D12.13, R10D12.15, R10D12.6, R10D12.7, R10D12.8, R10E11.5, R10E11.6, R10E11.9, R10E4.1,
R10E4.11, R10E4.3, R10E4.6, R10E4.7, R10E4.9, R10E8.1, R10E8.2, R10E8.3, R10E8.5, R10E8.6, R10E8.8, R10E9.3, R10F2.4, R10F2.6, R10H1.1, R10H10.3, R10H10.7, R11.3, R11.4, R119.1, R119.3, R119.5, R11A5.3, R11A5.6, R11A8.1,
R11D1.1, R11D1.13, R11D1.2, R11D1.3, R11D1.4, R11D1.7, R11E3.1, R11E3.2, R11F4.1, R11F4.2, R11F4.3, R11G1.1, R11G1.2, R11G1.7, R11G10.3, R11G10.4, R11G11.3, R11H6.2, R11H6.4, R11H6.5, R12A1.3, R12B2.2, R12B2.6, R12B2.7, R12C12.10,
R12C12.4, R12C12.5, R12C12.6, R12C12.7, R12C12.9, R12E2.11, R12E2.13, R12E2.14, R12E2.15, R12E2.6, R12E2.7, R12E2.8, R12G8.1, R12H7.4, R13A1.1, R13A1.10, R13A1.3, R13A5.11, R13A5.15, R13D11.1, R13D11.10, R13D11.11, R13D11.3, R13D11.4, R13D7.2,
R13H4.2, R13H4.5, R13H4.6, R13H4.7, R13H7.2, R13H9.6, R144.10, R144.11, R144.12, R144.13, R144.19, R144.3, R144.6, R148.3, R148.4, R148.5, R148.7, R151.1, R151.4, R151.8, R155.3, R155.4, R160.10, R160.2, R160.3,
R160.4, R160.6, R166.2, R166.3, R186.3, R186.8, R193.1, R193.2, R193.3, R31.2, R52.4, R52.6, R53.4, R53.5, R53.8, R74.2, R74.7, R74.8, rab-1, rab-11.2, rab-14, rab-18, rab-21, rab-28, rab-3,
rab-30, rab-33, rab-35, rab-39, rab-5, rab-6.1, rab-6.2, rab-7, rab-8, rabi-1, rabn-5, rabr-2, rabr-4, rabs-5, rabx-5, rack-1, rad-50, rad-51, rad-54.L, rad-54.L2, rad-8, rae-1, raga-1, ragc-1, ram-2,
ran-2, ran-3, ran-4, ran-5, rap-3, rars-1, rars-2, ras-1, ras-2, rba-1, rbbp-5, rbc-1, rbc-2, rbd-1, rbf-1, rbg-1, rbg-2, rbg-3, rbm-12, rbm-17, rbm-22, rbm-25, rbm-26, rbm-28, rbm-3.1,
rbm-3.2, rbm-34, rbm-39, rbm-42, rbm-5, rbm-7, rbmx-2, rbpl-1, rbr-2, rbx-1, rbx-2, rcat-1, rcd-1, rcor-1, rcq-5, rcs-1, rde-1, rde-10, rde-11, rde-12, rde-2, rde-3, rde-4, rde-8, rdl-1,
rec-1, rec-8, ref-1, ref-2, rege-1, rei-1, rei-2, rep-1, repo-1, reps-1, rer-1, ret-1, rev-1, rexd-1, rfc-1, rfc-2, rfc-3, rfc-4, rfgp-1, rfgp-2, rfip-2, rfk-1, rfl-1, rfp-1, rft-1,
rft-2, rfth-1, rga-1, rga-2, rga-3, rga-4, rga-5, rga-6, rga-9, rgl-1, rgr-1, rgs-10, rgs-11, rgs-2, rgs-3, rgs-4, rgs-5, rgs-6, rgs-9, rha-1, rha-2, rheb-1, rhgf-3, rhi-1, rho-1,
rhr-1, rhr-2, rhy-1, rib-2, ribo-1, ric-19, ric-3, ric-4, ric-7, ric-8, rict-1, rif-1.2, rig-1, rig-4, rig-5, rig-6, rike-1, ril-2, rimb-1, rin-1, riok-1, riok-2, riok-3, rip-1, rips-1,
rlbp-1, rle-1, rmd-1, rmd-2, rmd-5, rme-1, rme-2, rme-4, rme-6, rme-8, rmh-1, rmh-2, rml-1, rml-5, rnf-1, rnf-113, rnf-121, rnf-126, rnf-145, rnf-5, rnh-1.0, rnh-1.1, rnh-1.2, rnh-1.3, rnh-2,
rnp-1, rnp-2, rnp-3, rnp-4, rnp-5, rnp-6, rnp-7, rnp-8, rnr-1, rnr-2, rnst-2, rnt-1, rocf-1, rod-1, rog-1, rol-1, rol-3, rol-6, rom-1, rom-3, rom-4, rom-5, romo-1, rop-1, rotr-1,
row-1, rpa-1, rpa-2, rpa-3, rpac-19, rpac-40, rpap-2, rpap-3, rpb-11, rpb-12, rpb-2, rpb-3, rpb-4, rpb-5, rpb-6, rpb-7, rpb-8, rpb-9, rpc-1, rpc-11, rpc-2, rpc-25, rpi-1, rpia-1, rpl-10a,
rpl-11.1, rpl-11.2, rpl-12, rpl-13, rpl-13A, rpl-14, rpl-15, rpl-17, rpl-22, rpl-23, rpl-23A.1, rpl-24, rpl-26, rpl-27, rpl-27A, rpl-28, rpl-29, rpl-3, rpl-30, rpl-32, rpl-34, rpl-35, rpl-35A, rpl-36, rpl-36A,
rpl-37.1, rpl-37.2, rpl-37A, rpl-38, rpl-39, rpl-4, rpl-5, rpl-6, rpl-7, rpl-8, rplp-0, rplp-2.1, rplp-2.2, rpm-1, rpms-1, rpn-1, rpn-10, rpn-11, rpn-13, rpn-2, rpn-3, rpn-5, rpn-6.1, rpn-6.2, rpn-7,
rpn-8, rpn-9, rpoa-12, rpoa-2, rpom-1, rps-11, rps-12, rps-13, rps-14, rps-15, rps-15A, rps-16, rps-17, rps-18, rps-19, rps-2, rps-21, rps-23, rps-24, rps-25, rps-26, rps-27, rps-28, rps-3, rps-3A,
rps-4, rps-5, rps-7, rps-8, rps-9, rpsa-1, rpt-1, rpt-2, rpt-3, rpt-4, rpt-5, rpt-6, rpy-1, rrc-1, rrf-1, rrf-3, rrp-1, rrp-8, rrsr-1, rsa-1, rsa-2, rsbp-1, rsd-2, rsd-3, rsd-6,
rsef-1, rsf-1, rskd-1, rskn-1, rskn-2, rsks-1, rsl-24D1, rsp-1, rsp-2, rsp-3, rsp-5, rsp-6, rsp-7, rsp-8, rsr-1, rsr-2, rsu-1, rsy-1, rtcb-1, rtel-1, rtfo-1, rtkn-1, rund-1, ruvb-1, ruvb-2,
sacm-1L, sacy-1, saeg-2, sago-1, sago-2, sahd-1, sam-4, samp-1, sams-1, sams-3, sams-4, samt-1, san-1, sand-1, sao-1, sap-140, sap-49, saps-1, sar-1, sars-1, sars-2, sart-3, sas-1, sas-4, sas-5,
sas-7, sax-1, sax-7, sbds-1, sbp-1, sbsp-1, sbt-1, sca-1, scav-1, scav-2, scav-3, scav-4, scav-5, scav-6, scbp-2, scc-1, scc-2, scc-3, scd-2, scl-1, scl-10, scl-12, scl-13, scl-14, scl-17,
scl-19, scl-2, scl-20, scl-21, scl-23, scl-26, scl-27, scl-5, scl-6, scl-7, scl-8, scly-1, scm-1, sco-1, scpl-1, scpl-4, scpr-1, scrm-3, scrm-4, scrm-5, scrm-7, scrm-8, scvp-1, scyl-1, sdc-2,
sdc-3, sde-2, sdf-9, sdha-1, sdha-2, sdhb-1, sdhd-1, sdpn-1, sdz-1, sdz-10, sdz-11, sdz-13, sdz-14, sdz-15, sdz-18, sdz-19, sdz-2, sdz-20, sdz-21, sdz-23, sdz-24, sdz-25, sdz-26, sdz-27, sdz-28,
sdz-3, sdz-30, sdz-33, sdz-34, sdz-35, sdz-36, sdz-37, sdz-38, sdz-4, sdz-5, sdz-6, sdz-7, sdz-8, sdz-9, sea-1, sea-2, seb-2, seb-3, sec-10, sec-11, sec-12, sec-15, sec-16A.2, sec-20, sec-22,
sec-23, sec-24.1, sec-24.2, sec-3, sec-31, sec-5, sec-6, sec-61.A, sec-61.B, sec-61.G, sec-62, sec-8, secs-1, sedl-1, seip-1, sek-1, sek-3, sek-4, sek-5, sek-6, sel-1, sel-11, sel-12, sel-13, sel-15,
sel-2, sel-5, sel-7, sel-9, seld-1, selt-1.1, selt-1.2, sem-2, sem-4, sem-5, semi-1, semo-1, sep-1, sepa-1, ser-1, ser-2, ser-3, ser-4, ser-5, ser-6, ser-7, serp-1.1, serp-1.2, serr-1, sesn-1,
set-10, set-12, set-13, set-14, set-15, set-17, set-18, set-19, set-2, set-20, set-21, set-22, set-24, set-25, set-26, set-27, set-28, set-29, set-31, set-32, set-4, set-5, set-8, set-9, seu-1,
sex-1, sfa-1, sfrp-1, sft-1, sftb-1, sftb-2, sftb-6, sftd-3, sfxn-1.1, sfxn-1.2, sfxn-1.4, sfxn-1.5, sfxn-2, sgca-1, sgcb-1, sgk-1, sgn-1, sgo-1, sgt-1, shc-1, shc-2, shc-3, shl-1, shw-1, shw-3,
sid-1, sid-2, sid-3, sid-5, sig-7, sike-1, simr-1, sinh-1, sip-1, sipa-1, sir-2.1, sir-2.2, sir-2.3, sir-2.4, ska-1, ska-3, skat-1, skih-2, skn-1, sknr-1, skp-1, skpo-1, skpo-2, skpo-3, skpt-1,
skr-1, skr-10, skr-12, skr-13, skr-14, skr-15, skr-16, skr-17, skr-18, skr-19, skr-2, skr-20, skr-3, skr-4, skr-5, skr-6, skr-7, skr-8, skr-9, slc-17.1, slc-17.2, slc-17.3, slc-17.4, slc-17.5, slc-17.7,
slc-17.8, slc-25A10, slc-25A18.1, slc-25A18.2, slc-25A21, slc-25A26, slc-25A32, slc-25A37, slc-25A42, slc-25A46, slc-25A51, slc-28.1, slc-28.2, slc-30A5, slc-30A9, slc-36.1, slc-36.3, slc-36.4, slc-36.5, slc-46A, slc-5A12, slc-9B.1, slc-9B.2, slcf-1, slcf-2
